GO term: regulation of neuron apoptotic process
Species: Homo sapiens
Database: Gene Ontology annotations
Description: Any process that modulates the occurrence or rate of cell death by apoptotic process in neurons.
Identifier: GO:0043523
Synonyms: regulation of apoptosis of neuronal cells; regulation of apoptosis of neurons; regulation of neuron programmed cell death; regulation of neuronal cell programmed cell death; regulation of programmed cell death of neuronal cells; regulation of programmed cell death, neurons
Parent terms: is a regulation of apoptotic process
Regulates: regulates neuron apoptotic process
Child terms with annotated genes: negative regulation of neuron apoptotic process (123); positive regulation of neuron apoptotic process (62); regulation of hippocampal neuron apoptotic process (4); regulation of oxidative stress-induced neuron intrinsic apoptotic signaling pathway (23); regulation of endoplasmic reticulum stress-induced neuron intrinsic apoptotic signaling pathway (4); regulation of motor neuron apoptotic process (4)
Aspect: biological process
Evidence codes: IBA biological aspect of ancestor; IDA direct assay; IEA electronic annotation; IMP mutant phenotype; ISS sequence or structural similarity; TAS traceable author statement

Genes annotated directly (15):
- ATP13A2 (ATPase cation transporting 13A2): involved in, ISS (occurs in dopaminergic neuron; occurs in noradrenergic neuron) PMID:23499937
- DKK1 (dickkopf Wnt signaling pathway inhibitor 1): involved in, TAS (negatively regulates Wnt signaling pathway; happens during cellular response to amyloid-beta) PMID:23164821; ISS (occurs in cerebral cortex neuron)
- EGLN1 (egl-9 family hypoxia inducible factor 1): involved in, IBA
- EGLN2 (egl-9 family hypoxia inducible factor 2): involved in, IMP PMID:19587290; IBA
- EGLN3 (egl-9 family hypoxia inducible factor 3): involved in, ISS; IBA
- EGR1 (early growth response 1): involved in, ISS (occurs in cerebral cortex neuron); IEA
- FAIM2 (Fas apoptotic inhibitory molecule 2): involved in, IMP PMID:17635665; IEA
- GRID2 (glutamate ionotropic receptor delta type subunit 2): involved in, ISS
- GRM4 (glutamate metabotropic receptor 4): involved in, TAS PMID:15102938
- MEF2C (myocyte enhancer factor 2C): involved in, ISS
- NAE1 (NEDD8 activating enzyme E1 subunit 1): involved in, IDA PMID:10722740
- NSMF (NMDA receptor synaptonuclear signaling and neuronal migration factor): involved in, ISS
- PARK7 (Parkinsonism associated deglycase): involved in, IDA PMID:18711745; IDA PMID:20304780
- SIGMAR1 (sigma receptor chaperone 1): involved in, IMP PMID:21842496; IBA
- UBB (ubiquitin B): acts upstream of or within, IDA PMID:17571083

Genes annotated directly: involved in, IEA (7):
APP, BACE1, BAX, BCL2, CASP3, G6PD, PINK1

Genes annotated directly: involved in, ISS; IEA (4):
PCSK9, TRIM2, KIF14, AKT1S1

Further genes annotated to more specific terms (174):
PYCR1, GSK3B, PRNP, TOX3, NTF3, SEMA3E, MDK, TNF, GRINA, RASA1, NTRK1, TREM2, SIX1, LGMN, CCL3, AKT1, CX3CR1, CNTF, MIR212, NONO, NGF, RIPK1, GSK3A, CFLAR, JAK2,
SET, GRN, ABL1, HIF1A, NUPR1, CITED1, NOS1, CASP1, AGAP2, VSTM2L, BBC3, HTRA2, PRODH, KDM2B, ADAM8, PPARGC1A, LCN2, CNTFR, NPPC, KCNB1, CLU, IL6ST, PLA2G3, CASP4, IL10,
ERBB3, FOXO3, ADCY10, RILPL1, SNCA, CDK5, WNT1, PRKN, NRBP2, ATF4, MIR132, POU4F1, TYRO3, NFATC4, ZPR1, FZD9, MAP3K11, ADORA2A, BDNF, HYOU1, HRK, HTR2A, DDIT3, EN2, FBXO7,
MIR98, FCGR2B, TFAP2A, KDR, VPS54, CRLF1, CLCF1, IL27RA, TMBIM4, NDNF, PHB1, CASP5, PTPRZ1, TFAP2B, NTF4, SOD2, ADNP, CASP7, PTK2B, CCL2, TGFB2, MIR181C, FOXB1, GDF5, CLN3,
PSEN1, TMBIM1, PRKCI, CASP14, FASLG, FYN, NAIP, SNX6, MIR195, ST8SIA2, ISL1, FBXW7, NTRK2, F2R, MIR15B, CDK5R1, MTNR1B, GDNF, SIX4, VEGFB, CASP6, PLXND1, GCLC, NF1, AIFM1,
CASP8, PPT1, CTNNB1, TERT, EN1, RAD21, EPHA7, MYB, FZD1, MMP2, PRKCG, NRP1, GRIK2, RETREG1, UNC5B, LIG4, CASP12, PITX3, MT-RNR2, FGF2, MAG, PARP1, SLC1A1, MCL1, BTG2,
GCLM, CASP9, WFS1, FGF20, STAT3, TRAF7, CASP2, ITGA1, GPRASP3, SOD1, CX3CL1, TGFB3, CHL1, MIR200A, MT3, CPEB4, UCN, PAWR, HSPG2, FIS1, CASP10, BOK, SRPK2, MSH2
